Organism: Homo sapiens
Source: ChEA3 tissue library, colon
Content: genes co-expressed with the factor in samples of this tissue

Co-expressed genes (300):
POPDC1, CACNA2D1, CALD1, AMPH, CLMP, PKD2, NRXN3, PRKD1, TTC28, ZEB1, TMTC1, GDNF, VGLL3, CAP2, SGCD, DIXDC1, DDR2, FRMPD4, DNAAF9, NLGN1, HTRA1, AKT3, CALHM5, PYGO1, NOVA1,
ZNF532, EBF3, HMCN1, TSPYL5, CPQ, FHL1, DGKI, PTPRM, DPYSL3, DSEL, DLC1, PDE1C, CCBE1, NAV1, SCHIP1, PARVA, RUNX1T1, CLIP3, ACSS3, LAYN, PBX1, FAT4, FIGN, EML1, HHIPL1,
MN1, DCLK2, RAB23, ANKS1B, PBX3, PDE1A, ARMCX1, FGF2, MICU3, KATNAL1, SHISAL1, CLIP1, PDGFC, SEMA3E, CFL2, MMP16, EPHA5, MAP1A, RBMS3, FMN2, FBN1, SOBP, SLFN12, NEXN, VIT,
LIX1L, CCDC80, ZNF25, JAM3, SLIT2, LIMCH1, CC2D2A, EBF2, SORCS1, ARMC9, MXRA7, ARHGAP6, SYNE1, CHRM2, EDA2R, PALM2AKAP2, PEG3, RP11-382A20.3, ABCA9, FSTL1, DYNC1I1, NEGR1, CPED1, PLEKHH2, SVEP1,
FERMT2, BICC1, MRAS, NCAM2, SGCB, PTGER3, CEP126, TBC1D1, ENAH, NEK10, IRAG1, LHFPL6, SYNC, LAMC1, ATP2B4, ANK2, FBLN5, EVC2, FGF1, TSHZ3, LLNLR-285B5.1, ENOX1, HACD1, CRISPLD1, SYT11,
HYCC1, ZFHX4, CCDC136, STARD9, SULF1, TPM1, ALDH1L2, RASSF8, BACE1, FLNC, ZNF461, ADGRB3, TGFB1I1, RFTN2, ZNF354C, ANTXR1, MYOCD, LRP12, ITSN1, AKAP6, NTM, NFASC, MPDZ, NAV3, LRRC2,
TWIST2, QKI, DMD, MITF, CDH2, ANTXR2, BCAT1, PPP3CB, AC013461.1, CTF1, FGFR1, NECAB1, GRIA3, SRGAP2C, SPART, BOC, SPOCK1, NAP1L3, PTGIS, PCDHGA7, KIRREL1, HYDIN2, ZNF542P, DIRC3, ITGA11,
GLI2, ZNF135, DKK3, RAB3B, MAGI2, RNF180, HLF, CDH11, SAMD4A, OSMR, PCDHGB6, TMEM47, P3H1, DYNC2H1, HFM1, NRP1, FGF5, RP11-114M1.3, KLHL5, PTPN14, PNMA8A, UBE2CP3, MYLK, PNMA2, COL28A1,
DENND2A, ANGPT1, MFGE8, AAK1, ARNT, BMERB1, C14orf132, LRCH2, SOX5, FEZ1, WDR19, ZNF880, HOOK3, ZNF610, PDGFRA, RYR3, AR, BEND6, ITGA1, HEG1, ZFP82, NREP, ADCYAP1R1, MOXD1, CNTLN,
AK5, CPXM2, CTIF, ADAMTS5, CDO1, COL12A1, COL8A1, MSRB3, BNC1, GFRA1, PLCD4, MYEF2, C7, LPAR1, LSAMP, MAP1B, DCHS2, PKIG, BNC2, ZFP37, TPM2, ACTA2, PALLD, ABCA6, PAPPA,
RBPMS, RECK, COPZ2, GNB4, ZFPM2, COL6A1, GREM1, PCDHGC5, ARL10, HDX, FRMD6, PAK3, ARNT2, RP3-403A15.5, ADAMTS12, PDZRN3, UCHL1, RUSC2, FOXP2, ERC1, THSD7B, FARP1, ATP8B2, SLC35F1, RPL7L1P9,
PDE4DIP, SLC16A7, VEGFC, CYP4B1, TRBV26OR9-2, COL5A2, IFT81, MIGA1, DRC11, LMO3, ARSB, SERTAD4, CFAP61, KANK2, MYOZ2, BMPER, CLIP4, TMEM130, ZNF677, DYM, NXPE3, GRIK2, ZBTB47, FGD1, CDH19

Transcription factor: DZIP1 (DAZ interacting zinc finger protein 1)
